Therapeutic Target Database, clinical trial target

Drugs by highest clinical status
Phase 3: LU AE58054 (enhancer); SB-742457 (antagonist)
Phase 2/3: AVN 211 (modulator)
Phase 2: AVN 101 (modulator); SYN-120 (antagonist); PF-05212377 (antagonist); AVN 322 (modulator); SAM-531 (antagonist); SUVN-502 (antagonist); SYN120
Phase 1: BVT-74316 (antagonist); PRX-07034 (antagonist); 11C-GSK-215083 (antagonist); ABT-354 (modulator); AVN-322
Patented: PMID30124346-Compound-34TABLE4 (ligand); PMID30124346-Compound-13TABLE4 (ligand)
Discontinued in Phase 2: AVN 397 (antagonist)
Discontinued in Phase 1: SYN-114 (antagonist); WAY-181187 (modulator)
Investigative: 4-(2-benzenesulfonylphenyl)piperazine (inhibitor); 4-(3-benzenesulfonylphenyl)piperazine (inhibitor); SUVN-501 (antagonist); 4-(Indan-1-ylsulfanyl)-phenylamine (inhibitor); 4-(4,6-dinitro-1H-indol-1-ylsulfonyl)benzenamine (inhibitor); 4-(3H-Inden-1-ylmethyl)-phenylamine (inhibitor); SB399885 (antagonist); 1-Benzenesulfonyl-3-piperidin-3-yl-1H-indole (inhibitor); 6-(piperazin-1-yl)-3-tosyl-1H-indazole (inhibitor); 2-(1-(phenylsulfonyl)-1H-indol-3-yl)ethanamine (inhibitor); N-(3-aminophenyl)benzenesulfonamide (inhibitor); 4-Inden-(1E)-ylidenemethyl-phenylamine (inhibitor); [2-(3-Benzyl-3H-inden-1-yl)-ethyl]-methyl-amine (inhibitor); N-(3-(aminomethyl)phenyl)benzenesulfonamide (inhibitor); SB-214111 (modulator); 3-(phenylsulfonyl)-1-(piperidin-3-yl)-1H-indole (inhibitor); alpha-ergocryptine (antagonist); 4-(Naphthalene-1-sulfonyl)-phenylamine (inhibitor); 4-(3-benzenesulfonamidophenyl)piperazine (inhibitor); 2-(3-benzenesulfonyl)phenyl-1-aminoethane (inhibitor); 2-(1-tosyl-1H-indol-3-yl)ethanamine (inhibitor); AMR-SIX-1 (modulator); 4-(1H-Inden-1-ylmethyl)-phenylamine (inhibitor); 2-Benzyl-4-piperazin-1-yl-1H-benzimidazole (inhibitor); 4-(1H-Indol-3-ylmethyl)-phenylamine (inhibitor); 3-(phenylsulfonyl)-1-(piperidin-4-yl)-1H-indole (inhibitor); 4-(4-benzenesulfonylphenyl)piperazine (inhibitor); 2-(4-(benzenesulfonyl)phenyl)-1-aminoethane (inhibitor); 4-(4-methoxy-1H-indol-1-ylsulfonyl)benzenamine (inhibitor); N-(4-(2-aminoethyl)phenyl)benzenesulfonamide (inhibitor); lergotrile (agonist); N-(3-(2-aminoethyl)phenyl)benzenesulfonamide (inhibitor); 5-(4-Methylpiperazin-1-yl)-3-tosyl-1H-indazole (inhibitor); 4-((1H-indol-1-yl)methyl)benzenamine (inhibitor); 4-(6-methoxy-1H-indol-1-ylsulfonyl)benzenamine (inhibitor); EMD-386088 (agonist); N-phenyl-3-(2-aminoethyl)benzenesulfonamide (inhibitor); 1-Benzenesulfonyl-3-piperidin-4-yl-1H-indole (inhibitor); SB-357134 (inhibitor); 1-phenylthio-N,N-dimethyltryptamine (inhibitor); N-(3-(3-aminopropyl)phenyl)benzenesulfonamide (inhibitor); [2-(3-Benzyl-indol-1-yl)-ethyl]-dimethyl-amine (inhibitor); SUVN-504 (antagonist); [2-(3-Benzyl-3H-indol-1-yl)-ethyl]-dimethyl-amine (inhibitor); SB 258585 (antagonist); 4-(Indane-1-sulfonyl)-phenylamine (inhibitor); E6801 (agonist); 4-(4-benzenesulfonamidophenyl)piperazine (inhibitor); 2-(3-phenylthio)phenyl)-1-aminoethane (inhibitor); Ro-04-6790 (inhibitor); 2-(1-benzyl-1H-inden-3-yl)-N,N-dimethylethanamine (inhibitor); E-6837 (inhibitor); 4-(1H-indol-1-ylsulfonyl)benzenamine (inhibitor); SUVN-507 (antagonist); 1-(3-(benzyloxy)-2-methylphenyl)piperazine (inhibitor); N,N-dimethyl-2-(1-tosyl-1H-indol-3-yl)ethanamine (inhibitor); 2-(1-benzyl-1H-indol-3-yl)-N,N-dimethylethanamine (inhibitor); 1-(phenylsulfonyl)-4-(piperazin-1-yl)-1H-indole (inhibitor); 4-(piperazin-1-yl)-1H-indole (inhibitor); [125I]SB-258585 (antagonist)
Investigative: [3H]Ro 63-0563 (antagonist); 6-tosyl-1,2,3,4,5,6-hexahydroazepino[4,5-b]indole (inhibitor); 4-(piperazin-1-yl)-3-tosyl-1H-indazole (inhibitor); N,N-diethyl-2-(1H-indol-3-yl)ethanamine (inhibitor); 2-Ethyl-5-methoxy-3-piperidin-4-yl-1H-indole (inhibitor); 4-Indan-1-ylmethyl-phenylamine (inhibitor); 4-(3-Methyl-indole-1-sulfonyl)-phenylamine (inhibitor); 2-(3-(phenylsulfonyl)-1H-indol-1-yl)ethanamine (inhibitor); 3-(phenylsulfonyl)-1-(pyrrolidin-3-yl)-1H-indole (inhibitor); [2-(3H-Indol-1-yl)-ethyl]-dimethyl-amine (inhibitor); 2-bromo-LSD (antagonist); DIMEBOLIN (inhibitor); OPC 4392 (agonist); fluperlapine (antagonist); DM-1451 (agonist); LY 165,163 (agonist); 2-(1H-indol-3-yl)-N,N-dimethylethanamine (inhibitor); 5-METHOXYTRYPTAMINE (inhibitor); METHIOTHEPIN (inhibitor); [3H]LSD (agonist); 5-MEO-DMT (inhibitor); [3H]5-CT (agonist); WAY-208466 (inhibitor); SEL-73 (modulator); bufotenine (antagonist); EDMT (inhibitor); CHLOROPHENYLPIPERAZINE (inhibitor); WAY-466 (inhibitor); QUIPAZINE (inhibitor); MPDT (antagonist); OCTOCLOTHEPIN (inhibitor); m-chlorophenylpiperazine (agonist); 1-(3-(pentafluorosulfanyl)phenyl)propan-2-amine (inhibitor); 1-(2-Methoxy-phenyl)-piperazine (inhibitor); 2-methyl-5-HT (agonist); [3H]spiperone (inhibitor); 5,6-dichloro-3,4-dihydroquinazolin-2-amine (inhibitor); alpha-methyl-5-HT (agonist); 1-naphthylpiperazine (agonist); BRL-15572 (agonist); SB-271046 (inhibitor); 5-CT (agonist); TFMPP (agonist); SEROTONIN (inhibitor); (+/-)-nantenine (inhibitor)

Function: The activity of this receptor is mediated by G proteins that stimulate adenylate cyclase. It has a high affinity for tricyclic psychotropic drugs. Controls pyramidal neurons migration during corticogenesis, through the regulation of CDK5 activity. Is an activator of TOR signaling. This is one of the several different receptors for 5-hydroxytryptamine (serotonin), a biogenic hormone that functions as a neurotransmitter, a hormone, and a mitogen.
Class: GPCR rhodopsin
Synonyms: Serotonin receptor 6; 5-hydroxytryptamine receptor 6; 5-HT6 receptor; 5-HT6; 5-HT-6
Gene: HTR6
Target: 5-HT 6 receptor (HTR6)
